GO term: nucleobase transmembrane transporter activity
Species: Candidozyma auris
Database: Gene Ontology annotations
Description: Enables the transfer of a nucleobase, any nitrogenous base that is a constituent of a nucleoside, nucleotide, or nucleic acidfrom one side of a membrane to the other.
Identifier: GO:0015205
Parent terms: is a transmembrane transporter activity
Child terms with annotated genes: pyrimidine nucleobase transmembrane transporter activity (1)
Aspect: molecular function
Evidence codes: IEA electronic annotation

Genes annotated directly: enables, IEA (8):
CJI97_002134, CJI97_003088, CJI97_004939, CJI97_001979, CJI97_001946, CJI97_000757, CJI97_002135, CJI97_002398

Further genes annotated to more specific terms (1):
- B9J08_000756
